auditory receptor cell fate determination
Mus musculus, Gene Ontology annotations

The process in which a cell becomes capable of differentiating autonomously into an auditory hair cell regardless of its environment; upon determination, the cell fate cannot be reversed.

Identifier: GO:0042668
Synonyms: auditory hair cell fate determination
Parent terms: is a neuron fate determination; part of auditory receptor cell fate commitment
Aspect: biological process
Evidence codes: IDA direct assay

Genes annotated directly (1):
- Atoh1 (atonal bHLH transcription factor 1): acts upstream of or within, IDA (occurs in cochlea; results in determination of auditory hair cell) PMID:16407553
